# r9 portion of the hypoglossal motor nucleus

Organism: Mus musculus (genes given as human orthologs)
Source: Harmonizome dataset Allen Brain Atlas Adult Mouse Brain Tissue Gene Expression Profiles
Set type: tissue
Association: gene-tissue associations by differential expression of gene across tissues
Measurement: gene expression by in situ hybridization

High expression (1217):
MMP27, HSPB1, LGALS1, RAD18, LRRC14, LAYN, UNC93A, CIAPIN1, CNR2, SACK1E, RHOV, ANKRD35, MSN, PROS1, ACADL, USP5, ACLY, DNAJB7, ACTR10, FGF1, NLRP3, TMPRSS11F, TM2D2, IMPA1, ALG1,
IDH1, NUDT12, LIPI, MRPL35, ABT1, TUBB1, RBMS3, PRKAR1B, KIF1A, ENY2, TRAPPC1, PDCD6IP, PSMB7, LRRC8C, ITGB1, CHODL, P2RX6, TRMT112, GGA2, LCMT2, GYG1, NPLOC4, TAS2R4, SNX6, UGCG,
MED8, NFS1, CFAP69, SNRPN, DNTTIP2, SERPINA3, ATP6V1A, LRSAM1, NDUFB6, COQ3, NDUFC1, SYNC, ANO10, GBF1, AVL9, RUNX1, KIF3A, DDX1, CKLF, SGPL1, PLBD2, PPIP5K2, PTAFR, CSNK1D, NEFL,
CYBC1, MAN2B1, SEMA3D, UBE2N, FBXO42, S100A10, FLOT2, LDHD, CLTC, CPT1A, SLC5A1, STK32A, UHMK1, WWP1, UTS2B, ADAMTSL2, XCL1, CALCB, MTREX, HYPK, MAP1B, SKP2, MYOM2, ISOC1, TRAPPC4,
CXCL3, TRIM16, PIP4P2, CDC50A, ATP9B, SLC18A3, UBFD1, MSL1, CYP51A1, IER3IP1, UTP3, PSMA7, ITGA3, F7, EDIL3, KDM2A, CLDND1, TRAPPC8, NHS, TIMM23, MORF4L2, SLC38A12, RABAC1, PCGF3, MGAT4A,
LNPEP, PALM3, A4GALT, SCRIB, HARS2, CDA, MOB4, SEMA4F, MPDZ, SNRPD2, WNK1, ENDOG, ACAD9, ANKRD55, HS1BP3, ELAC2, C1orf53, LMF1, CEP290, COPS5, HECW1, ABHD12, CLASP1, HSPA9, COQ6,
COG7, C9orf72, PSMB2, TMEM126A, PELI3, UBE4A, TRAP1, CARD19, LMX1A, C2CD2, PIK3CB, GSPT1, MRPL54, USP48, RET, ADAM19, G3BP2, COLGALT2, CRIPT, SNX32, MPHOSPH8, SUPT4H1, PSEN1, FASN, SPOPL,
CFDP1, HPS3, STRAP, ZC2HC1A, NDUFC2, LRP1B, CAPN1, FAM135B, GNG12, UBQLN1, DFFA, UFD1, KCNJ14, FARSB, PIRT, ATP5MK, RBM3, LGALS8, PREB, METAP1, FBXL17, NOL3, KCNA5, GGA3, HSPD1,
LAPTM4B, LETM1, UGGT1, DPYSL3, PRDM4, MCTS1, LAD1, TSSC4, PNPT1, UTP14A, MICOS10, LGI3, KRT32, AGO2, SGCB, M6PR, KCTD10, METTL26, PBRM1, ATMIN, MRPS18A, SNX22, CST11, ADAMTS6, BECN1,
RB1CC1, HR, CDK16, IZUMO1R, MTBP, BSCL2, NDUFA7, ABCC5, ATIC, COX5A, B4GALT5, PACRG, TRAPPC11, PREPL, ANXA5, GNS, ZNF688, TIGAR, ACTR1A, PGRMC2, GALNT15, CISD3, ESYT1, KLC4, TSPYL5,
SERINC1, PSMC3, ILRUN, RAB39B, SCRN3, WDR74, GPATCH2L, BRDT, SUPT3H, RPL12, UROS, DHRS1, BMPER, AKAP12, NSDHL, IFT70A, DOK1, VDR, HSPB8, NDUFAF8, KIF5B, GPC1, LOC101929469, SDHB, NIPSNAP2,
PARVB, CMPK2, PHF20, DNAJC25, LDAH, TMIGD1, FBXO27, FGF13, FGGY, PLAA, IFT46, RTL5, B3GAT3, SDHD, CLCN6, PRXL2B, CLYBL, STK38L, DNAJA2, ECHS1, VIT, MYH10, COPG2, WDR45, C5orf15,
HCN1, DYDC2, SLC35A3, MIX23, HSPB6, CHLSN, PTGES3, COA3, ACBD4, HK1, KANSL2, GRSF1, SLC7A14, DDX49, LDLR, RHOA, SYN3, PPP2R2B, NCAPH2, TNK2, PPIL1, BANF2, PRUNE2, TTC39B, POLDIP2,
IKZF2, ANXA2, LAMTOR1, PAQR4, ACBD5, ZNF652, PDE7A, GABRA6, MRPS25, ANXA4, GAS2L1, RNF20, TTC23, CIB4, PHB1, DNAJA1, PSMD1, TSPAN17, ENSA, FIMP1, DUSP12, MC4R, YWHAZ, PLEKHB2, LIG3,
ADAMTS10, NRBP1, FH, DAPK3, TSLIG1, KIF2A, TPP2, CAPN2, PPP1R3F, ZNF438, ESD, LYPLA1, SNX14, SLCO6A1, TTLL6, TBL1X, VSX2, SLC35F2, DYNC1H1, EIF3K, AMN1, ANAPC2, MORN4, WDFY2, CATSPER2,
EXOC5, MED20, PLCE1, ABCA7, AKAP6, H1-8, MAB21L2, CIBAR1, ATG5, PSMD2, THOP1, MPPE1, AIFM2, CSK, MRPL10, OAT, B3GALT5, HADHA, BTRC, SF3A3, SMG6, BMPR1B, OSCP1, NCOA4, KLHL15,
PPP2R1B, TEFM, UTP15, CRK, DNASE1L1, COPS3, TMEM87B, DENND3, MED21, EPC1, CNTRL, ASB2, MGAM, SLC34A1, SUSD2, MTMR3, STX7, SQLE, KCNJ16, ABCC2, MAPK11, TAGLN2, ASCC1, ORC2, TTC34,
PIP5KL1, CDADC1, SMAD1, UBQLN4, ATP1B4, LIFR, MYO18A, CRADD, TAF11, ITGA11, RUFY4, BCAS2, LRIF1, PLEKHM1, SLURP1, SEM1, SMIM12, TAF12, SPATA7, PGAP6, CCDC61, CAST, NPC1L1, BEAN1, RERE,
TSSK3, ARFIP2, CLCN5, PRDM14, RBM44, TMEM62, RAB9A, GIMAP4, KRT28, PTGR2, PTDSS1, ADGRF1, DTD1, PAFAH1B3, MFAP3L, KIF5A, RPS28, F9, COX7B, IFNE, LRRIQ4, CYTIP, EXOG, BDP1, LRRC34,
STMN2, SYCP3, IDE, LOC101928991, POMGNT2, OSTC, MAP2K2, SCN9A, REX1BD, CAB39, PGAM1, SLC6A15, GRIPAP1, PRMT9, SLC25A31, GAN, TRAPPC3, WFIKKN1, PGS1, ATG4B, SLC25A46, NFYB, POP5, COG5, ALKBH2,
C5AR1, TMCO1, ZNF274, AKAP11, SLC45A3, CCDC54, MEP1B, CREB1, CD81, C17orf75, AHNAK2, PPP1R13B, FUT4, PTPN18, MDC1, CBX8, FUNDC1, RERG, FAM217A, NUDCD3, GEMIN7, MTOR, NUDCD1, CCL19, RPL7A,
VAPB, OXA1L, WT1, PSENEN, PFN1, ANAPC13, EHD3, MIER3, HIF1AN, PRCC, GPRIN2, ATP10B, BMAL2, KEAP1, PRDM10, HDAC2, VAT1L, GRM6, EHD4, ATG12, DPH1, FAIM, MBD2, HPN, CAMKK1,
ZNHIT1, CHMP3, RUVBL1, ATP6V1G1, LRP2BP, CYB5R1, CTTN, MAP6, SLC9D1, TBC1D9B, DMAC2, MPHOSPH10, AHCYL2, DEXI, TOM1L2, STARD13, PCYT1A, PEBP1, TRPM5, LNPK, GOT1, OPA1, AGBL1, ATP5MF, NFIA,
SNAPC1, CUL4B, NKAIN3, IDH3G, CLIC5, CCT6A, DDX10, KCTD20, IQCH, CUL9, TUBGCP6, ANO6, TSPAN6, OR10C1, GFRA3, PRDX6, PDK4, DTNBP1, ACADM, FAM234A, KXD1, CCDC178, GPR171, PNPLA7, GREB1L,
CTNNBIP1, CNMD, DNAI3, ZNF786, CEP57, XK, REEP1, SNRPA1, GPATCH2, COP1, HDDC2, ABLIM2, MRPL4, HECTD1, LRRC8E, EGLN3, NPHP4, SLC44A2, MAP4K2, ATRAID, PHB2, PSMB1, PDCD2, SLC38A4, LOC100132146,
SHOX2, VRTN, IRAK4, TSPAN3, RNF41, AP1M1, UBXN1, UBE2V1, UROD, SFMBT2, NFAT5, TMEM216, BIN3, SRP19, GJA8, FGF20, DHX29, MCAM, TARS2, SCFD1, EMC10, MARK4, MEIOC, NCOA7, TOMM40L,
TSTD2, MRPL19, SEMA6D, TFE3, TCF19, SNRPD3, CSNK1G3, PNPLA6, SUOX, WDR20, ZNF474, SEC24C, IHO1, RSPO2, ESPL1, ARL5A, TMEM43, DRC2, UBR1, APEH, UBXN7, FGFR1, ANTKMT, SNAP23, SFN,
AGTR2, LPAR5, ZFC3H1, HSPA5, NKIRAS1, ATP6AP2, ODAD3, UBR4, ADRA1A, FECH, NELFE, WDR7, SAE1, ZNF296, CRAT, VPS36, EPRS1, CLU, APOBEC2, RTRAF, PRPH, CNST, ALOX5, TTC21B, PTF1A,
DRG1, RALGAPA2, PPP1CA, CIB2, TRAK1, ECH1, FCF1, MAK, FRS3, TM6SF1, PHLPP2, NDUFB5, PHOX2B, JAK1, FAM209B, LRRC10B, MAP2, NCBP2, RRM1, BRMS1L, PITRM1, KCNQ2, RAB2A, SEL1L, ADCYAP1R1,
BCAS3, HARS1, THEM4, RALGAPA1, CMAS, NDUFA9, HIGD1A, DCPS, TEX264, ZFP2, ABCC8, NFATC2IP, LRRC14B, LINGO4, E2F6, MSH6, ITPR3, ALX1, ARMC6, CEP120, ELOC, NDUFAF1, THTPA, FASTK, HAUS1,
NOP53, ALDH1B1, CYP2C9, AKR1C3, GKN2, ZW10, ELF3, MAP9, RACK1, PARVA, BTBD1, MLANA, CCDC81, TNFSF13B, CACYBP, SPINT4, DQX1, CHP1, ACTL6A, UBE2L3, SLC2A6, DMXL2, STARD4, GSPT2, DYNLRB1,
PID1, LEPROT, DCAF8, PEAR1, IDO1, CENPP, FLI1, SYNJ2BP, TTBK2, VDAC3, MAPK12, TMEM175, IFT172, GATAD1, HTRA1, PSMC6, CD300LG, MAPRE1, PSMD12, UBAP1, STK4, PCBD1, MYO1C, CYCS, FOXI1,
LIMS1, SNX5, RPL23, UTS2, ONECUT2, GRK2, RTF2, GTF2H4, LYSET, ITPRIP, ETHE1, HDGFL2, MSTO1, MSMO1, VPS37B, HTR2A, SGPP1, TYK2, PYGB, SH2D4B, FBXO28, FAM217B, MYB, FOXD3, PDE12,
RRAGC, OGDHL, OLFM2, TMEM35A, ADRA2A, PIGZ, NOX1, GMPPB, HOXA2, CC2D1B, SLC30A9, CEP126, OCIAD1, BCORL1, LYRM4, AFF3, SLA, PGM1, ODAD4, MAP2K3, DNAI2, AP5Z1, JKAMP, DPH7, RAB11FIP5,
ASPSCR1, MSANTD4, HOXB4, BAZ2B, EXOC6B, SLC8B1, ETFB, ZNF648, SNX29, BCHE, DDX3X, ADSS2, TSC22D3, ATP6V0A1, INSRR, HMBOX1, WDHD1, SRP14, BCAT1, SCTR, ZMAT3, ZBTB25, PRSS38, SLC10A4, PGK1,
LMO2, RELB, PPM1E, TROAP, TIMM29, ARHGAP42, HYAL2, SEC24A, TLN1, CASQ1, DDOST, MRPS7, GINS3, CYP17A1, PAG1, YPEL4, USO1, DHX9, EPS15L1, ZNF408, COL5A3, ANKRD28, TMEM250, MAP4K5, MSRB3,
CEP43, TUFM, ATAD2B, PKNOX1, PSMF1, PI4K2A, PCBP3, MYOT, TYW1, ZNF251, CEP164, WNT7A, ALMS1, RRM2B, PTK7, NAA80, PYGO2, CCDC13, IFT54, IDH3B, RGS9BP, ADPRH, FDFT1, SCPEP1, ENTPD3,
SPRR1A, TSHZ2, MAST4, NAP1L2, MAPK10, CACUL1, IGF2R, MRPL39, RFC3, ARFGEF1, LSM14B, DRC10, TMX2, TSHB, ERICH3, CCDC66, SEC24D, SPR, FOXK2, EIF3J, SLC5A7, MYOF, ME1, BACE1, MRPL11,
NPDC1, DGKQ, INSL6, LMAN2, RANBP3, LTO1, DEGS1, TXNRD3, BLTP3A, GPER1, FGF18, USF2, GPR179, COPS6, PIGT, ARID5B, CORO2A, GMPPA, DMXL1, BMX, PAPPA, MMAA, KRT35, TM9SF4, THUMPD2,
TP53BP2, REM1, MPZ, CLASP2, PARPBP, CARMIL2, PTPN7, AGTPBP1, TSPAN12, DHRS7C, PALB2, NDUFB10, MYH7, CCSER2, ATP8A2, TRAF3, ETNK2, TMEM242, CCT7, WIF1, GOT2, ERN2, AWAT1, RIOX2, ATP11C,
IMPDH1, SLC25A17, TTC39A, SPATC1L, ACADS, TXNDC8, RPL15, OSGEPL1, HDLBP, CIMAP1A, SDF2, PDGFD, GGACT, TFRC, UBE3C, PIGK, GARS1, MOCS2, SCAP, UCHL1, GREM2, BOLL, DCAF4, FAU, C1orf74,
BOC, MED18, EIF3D, ISCU, ACOT8, PALLD, IRGM, CDKN2B, NUCB1, RHOQ, ZDHHC9, CCDC32, LCN6, LIM2, PEX11B, HLX, DIP2C, NYAP2, COX6B1, HACD1, EML4, SOX15, HPCAL1, UBXN11, RAD52,
CPTP, ACP1, AIF1, PPM1H, BNIP3L, MYH14, SLC26A1, FITM2, SPDL1, KCNJ8, GCNT2, SUPT6H, PLCD1, RLIG1, NDUFA10, WNT8B, SURF1, L3HYPDH, TRIM36, AKNAD1, ANKRD16, USP54, AOPEP, AQR, NUDT17,
CFAP157, GPX1, SLC35B1, CYP20A1, PTPRA, CDKN2D, SLC29A4, GSTO1, BLM, ARMCX5, SCN10A, RND2, GPATCH11, C19orf44, SPEN, C1QTNF9B, CSTB, SH2D3C, SACM1L, TMEM185A, TMEM147, BACH2, FSTL1, GPSM3, TSPO,
OGDH, CARD9, HSD17B7, CWF19L2, NCKAP1, COG6, LMBRD2, SUSD3, CCDC27, RNF128, ESYT3, NRP1, VAPA, RDX, ZNF516, RYK, FBXW2, ITSN2, USF3, ZNF208, BCL6B, NTRK3, PLA2G6, SGSM3, TLK2,
CYP11A1, STAT3, ABCB11, BCL2L1, HGS, COPA, ZNRD2, GPR75, FXR1, MDP1, HOXB5, LRRCC1, PRELID3A, LAMTOR2, STAR, SLC68A1, APC2, METTL18, FAM181B, CPEB3, VAMP1, ATP6V1H, NCKIPSD, LONP2, GPR62,
PDCL, HCRTR2, RTL8B, CEP162, GZMK, BLOC1S1, STX2, ACKR1, MIP, RNF157, MAP2K4, P2RX5, FBXO44, DPP9, NRF1, SULT4A1, CLCA4, HSF4, NTRK1, PCYT1B, SLU7, DAD1, SPRY1, DTNA, RHAG,
UBE2E2, BIVM, SNX19, RAVER1, DEPDC7, LRMDA, AKAP8, ACYP2, DCDC1, SKAP1, BPNT2, GTF3A, MECR, GRB14, IL20RA, CSDC2, HMGA1, UBA3, DNM1L, ADIPOR1, FCER1A, DIPK1A, SRPRA, CAMSAP3, MOK,
DMAC2L, AP5S1, CAMK1D, MATCAP2, KLHL25, SPMAP2, GALNT12, ZFX, GABRR2, TRAPPC5, ADAP1, LRRC27, SEC23A, HPS6, GOLPH3, PSMD6, FLT3LG

Low expression (391):
AGXT, SRRT, BHLHA15, GGA1, TUFT1, NFE2, PLEKHF1, HEG1, GPR156, KCNC1, PIP5K1A, SERPINA6, PCK2, POLR1G, RBM28, MEF2D, RHOU, ZNF143, PWWP2B, KCND3, ENG, OLR1, DLG4, TAOK1, CTSA,
APOC4, TMEM116, FAM32A, ATXN1, CD63, MPP2, SSH1, RGL2, OSM, KRAS, EGR1, ELAPOR1, PLCH2, SOWAHA, POFUT3, NHLH2, ZC3H18, SELENOS, VSIG4, LMCD1, CAND2, ECHDC1, RGS8, C1orf198, RSPH14,
DNASE2B, TSSK2, ZFP36, LEMD2, DCAKD, STAMBP, TERT, KRT13, SLC20A2, TUB, CWC27, PAPSS1, HEY2, IKBIP, SMPD2, CDK7, TEK, IGFBP2, CRIP3, NHERF1, KIF3B, SNRNP70, DHX32, DYNLRB2, COA5,
GAS7, ALG8, AEBP2, SSR3, XRCC6, RCE1, VCF1, DHX34, CCDC158, CTDNEP1, FTSJ1, EIF3M, UPB1, RRH, PTPRN2, ANKS1B, FAM167B, ZNF496, NEUROD2, MAP3K12, GRM1, SMAD7, PDC, MUC20, TAGAP,
NAV2, MYNN, RMI1, TMEM71, SAR1A, ZNF436, CCDC198, ZNF14, RIN1, AZGP1, CDC42SE2, PLCL2, LTB4R, NOC4L, PADI6, SLC30A4, GFRA2, UBP1, CALHM2, BMP6, SORCS2, ZGRF1, GATD1, RIMS2, CPT1B,
XRCC4, PRR14L, NEIL3, UBE2I, EFHB, HLA-A, HSBP1, WDR45B, JDP2, TRAPPC14, ZNF169, THAP11, DCTN2, PDLIM4, MSX2, KRT80, COL9A2, LRRC2, NATD1, ZFP28, ANPEP, MED30, SEC14L2, FLCN, ARAF,
MPRIP, PCED1B, IP6K3, FAT4, TAS2R14, NAGS, CCDC9, NARF, WIPI1, CD7, DGAT2, KLHL40, CHMP4C, C1RL, INCA1, KIAA1191, SUGCT, CFAP95, ZNF692, ISL2, BRIX1, PPL, MPV17L2, OXCT1, MYLIP,
RAP2A, MAT2A, C1QTNF2, PLXND1, MTMR2, ZNF275, TCAP, TRIM60, TMC8, LTV1, ADGRB3, CCDC110, CD40, APIP, TMC3, RAPGEF3, FCRLA, AQP3, SULT1B1, DCAF12L2, TNFRSF13C, RAPGEFL1, KCNK5, THEM5, DENND1C,
BCAP29, MMADHC, DNAJB11, LILRA5, SIRT7, IGFBP4, CDX1, CFB, BRWD3, LIPN, TFEB, NONO, MED29, PAPSS2, B9D2, MTCL1, LYPD1, LENEP, UBE2M, DGKK, EXD2, CCDC181, ITGAV, CXCL17, RASGEF1B,
SPRED1, CIRBP, TRIT1, ARFGAP1, C11orf24, TDRD3, NIPAL2, GPR88, TEX13A, GPR162, PPP6R2, ST6GALNAC1, DIDO1, RSPH6A, TMEM174, EIF4E3, CASTOR1, IQGAP3, GAPVD1, EDARADD, ZNF518B, XRCC1, SLC25A21, ALAS1, CASP16P,
ARHGAP45, TMEM161B, CTC1, SLC30A2, ATF7IP2, OCEL1, MBOAT2, WDR26, GNAI1, PDE4DIP, SCLY, RAD51B, CD86, SLC25A41, FAM171A2, PDZD11, CSPG4, SECISBP2, FST, SAXO5, FGG, ARHGDIB, CRYBG1, AGAP2, MCCC2,
ANAPC1, B3GAT1, APOA2, IDO2, RNF214, BMP15, CLK4, WIPF1, MDFI, RAI2, CARD6, OR14J1, RAD21, KCNIP3, BORCS7, HYAL1, CXXC1, F3, HGFAC, CPN1, TRANK1, FBH1, RNF180, GABRB2, LARP4B,
TPD52, SOX14, SIX2, NOL4L, SPMIP5, ACOT2, COG2, TIPE2, CHD1L, MCMDC2, BRINP1, MAGI2, CPSF4, KLF3, CNPPD1, GRXCR1, FBXO43, MTG2, FOXJ3, EMP3, ANXA13, GMPR2, ENAM, EMC3, VOPP1,
ZNF467, ATF7IP, FZD1, SF3B3, DERL1, AVEN, NPL, YIPF4, WDR37, NMT2, C11orf68, CLIP1, XCR1, WIPF2, SDS, CSRNP3, LRRK1, OR1L8, FLOT1, TBC1D8, RBM34, PSMC3IP, GALNT18, MARK3, YPEL2,
SLC39A8, FOXP3, SET, CRELD2, PCM1, LDB1, HSF5, CYSRT1, PHLDA1, ATP6V1C1, GDPGP1, PCDHB15, LSM1, CES3, MAFB, RICTOR, ISCA1, ARFGAP3, U2SURP, LUC7L, FERD3L, KCTD13, MATR3, ZGPAT, DYNC2LI1,
C1R, SHISA9, PRXL2A, GULP1, MTARC1, ATP6V0D1, GSDMD, PPME1, IL24, TMEM11, TCF7L2, TBC1D16, DOLPP1, DPEP1, SERPINA7, TLCD4
